Organism: Drosophila melanogaster
Source: FlyBase gene groups

Members (1):
- Invadolysin (invadolysin)

Gene group: M8 metalloendopeptidases (M8P)
Identifier: FBgg0001418
Parent terms: subgroup of Metzincins (MET)
